Decreased Neurotransmitter Release MP:0003990
Mus musculus, Enrichr library MGI Mammalian Phenotype Level 4 2024

Set type: genes associated with a phenotype
Resource: http://www.informatics.jax.org/

Genes (15):
Uchl1, Chrna4, Slc32a1, Slc6a3, Dlg4, Nos3, Syt2, Eef1a2, Cdh2, Prmt8, Tac2, Ap3m2, Unc13a, Vamp2, Cacna2d2
